nuclear number variant WBPhenotype:0001894
Caenorhabditis elegans, WormEnrichr library RNAi Phenotypes WormBase 2018

Set type: genes associated with a phenotype

Genes (24):
mut-14 sel-1 rde-4 lin-14 efl-1 cki-2 rde-2 rde-1 met-2 snfc-5 dpl-1 hpl-1 lin-9 lin-37 dcr-1 lin-36 lpin-1 lin-54 hpl-2 alg-1 cye-1 lin-35 egas-3 set-6
